Organism: Homo sapiens
Source: DisGeNET, all sources
Class: Sign or Symptom

Score 0.1 to 0.3 (19):
HCRT, HLA-DRB1, CLCNKB, CTSH, DMPK, DNMT1, FKTN, HLA-DQB1, MOG, P2RY11, SLC12A3, TNFSF4, SYNGAP1, LARGE1, POMT1, ZNF365, POMT2, TBC1D24, FKRP

Score below 0.1, mostly text-mined (27):
- REM1 (RRAD and GEM like GTPase 1)
- TNF (tumor necrosis factor)
- CPAP (centrosome assembly and centriole elongation protein)
- BDNF (brain derived neurotrophic factor)
- ETFA (electron transfer flavoprotein subunit alpha)
- HCRTR2 (hypocretin receptor 2)
- HLA-DQA1 (major histocompatibility complex, class II, DQ alpha 1)
- IL1B (interleukin 1 beta)
- MAOA (monoamine oxidase A)
- MUC1 (mucin 1, cell surface associated)
- NOS1 (nitric oxide synthase 1)
- OPHN1 (oligophrenin 1)
- PDE4A (phosphodiesterase 4A)
- PSG5 (pregnancy specific beta-1-glycoprotein 5)
- SOD2 (superoxide dismutase 2)
- VDR (vitamin D receptor)
- VWF (von Willebrand factor)
- PAX8 (paired box 8)
- ZFYVE9 (zinc finger FYVE-type containing 9)
- PATJ (PATJ crumbs cell polarity complex component)
- SLC17A5 (solute carrier family 17 member 5)
- SAR1A (secretion associated Ras related GTPase 1A)
- PDSS2 (decaprenyl diphosphate synthase subunit 2)
- LRRK2 (leucine rich repeat kinase 2)
- UBXN2B (UBX domain protein 2B)
- AMOT (angiomotin)
- WDR27 (WD repeat domain 27)

Disease: Excessive daytime sleepiness
UMLS: C4551761
